Organism: Drosophila melanogaster
Source: FlyEnrichr library GO Biological Process 2018
Set type: genes annotated to a Gene Ontology biological process

Genes (46):
- Myc (Myc)
- upd2 (unpaired 2)
- RASSF8 (Ras association domain family member 8)
- Nf1 (Neurofibromin 1)
- Ilp6 (Insulin-like peptide 6)
- obst-A (obstructor-A)
- sNPF (short neuropeptide F precursor)
- mTor (mechanistic Target of rapamycin)
- tor (torso)
- tsl (torso-like)
- Rassf (Ras association family member)
- Desat1 (Desaturase 1)
- foxo (forkhead box, sub-group O)
- Raf (Raf oncogene)
- wbl (windbeutel)
- Rabex-5 (Rabaptin-5-associated exchange factor for Rab5)
- Synj (Synaptojanin)
- Orct2 (Organic cation transporter 2)
- Sdr (Secreted decoy of InR)
- p38b (p38b MAP kinase)
- step (steppke)
- p53 (p53)
- sav (salvador)
- Gasp (gasp)
- gt (giant)
- InR (Insulin-like receptor)
- Ilp2 (Insulin-like peptide 2)
- Ras85D (Ras oncogene at 85D)
- btsz (bitesize)
- dally (division abnormally delayed)
- Pi3K92E (Phosphatidylinositol 3-kinase 92E)
- PIP4K (Phosphatidylinositol 5-phosphate 4-kinase)
- pip (pipe)
- S6k (Ribosomal protein S6 kinase)
- fkh (fork head)
- chico (chico)
- Pten (Phosphatase and tensin homolog)
- Ns1 (Nucleostemin 1)
- sNPF-R (short neuropeptide F receptor)
- Akt (Akt kinase)
- Ac76E (Adenylyl cyclase 76E)
- ey (eyeless)
- Tctp (Translationally controlled tumor protein)
- lic (licorne)
- Gbp1 (Growth-blocking peptide 1)
- Tcs5 (Threonyl-carbamoyl synthesis 5)

Gene set: regulation of multicellular organism growth (GO:0040014)
